Gene set: MP_DECREASED_HEPATOCYTE_PROLIFERATION
Species: Mus musculus
Database: MSigDB 2026.2.Mm, Mammalian Phenotype Ontology
Description: reduction in the expansion rate of the hepatocyte cell population by cell division
Exact source: MP:0004001

Members (26):
Sptbn1, Il6ra, Prox1, Slc39a14, Dennd1a, Mgat3, Gfer, Nfe2l2, Reg2, Cdk5rap3, Rxra, Ercc1, Colgalt1, Cdk2, Fah, Xbp1, Adamts7, Ccndbp1, Cav1, Sel1l, Ccdc134, Cebpa, Nr1i2, C3, Jun,
Slc20a1
